chd2
Danio rerio, FishEnrichr library GO Biological Process 2018

Set type: genes annotated to a Gene Ontology biological process

Genes (18):
ncoa2, ghrl, agtpbp1, sumo3a, ascl1b, npc1, pxna, mcu, sumo2b, rps4x, fabp3, sumo1, rps3, rplp2b, rpl11, ids, agbl5, ccn2a
